maintenance of centrosome location (GO:0051661)
Mus musculus, miEAA, GO Annotations indirect mature

microRNAs (18):
mmu-miR-124-3p mmu-miR-136-5p mmu-miR-15a-5p mmu-miR-181a-5p mmu-miR-19b-3p mmu-miR-200a-3p mmu-miR-200b-3p mmu-miR-223-3p mmu-miR-26a-5p mmu-miR-297a-5p mmu-miR-301b-3p mmu-miR-324-3p mmu-miR-425-5p mmu-miR-466a-3p mmu-miR-466d-3p mmu-miR-541-5p mmu-miR-7b-5p mmu-miR-9-5p
